Pathway: Metabolism of water-soluble vitamins and cofactors
Species: Rattus norvegicus
Database: Reactome, Enrichment Map gene sets
Identifier: R-RNO-196849.1
Note: members projected from human orthologs

Genes (101):
Aasdhppt, Abcc1, Acaca, Acacb, Acp5, Aldh1l1, Aldh1l2, Amn, Aox1, Bst1, Btd, Cblif, Cd320, Cd38, Coasy, Cubn, Cyb5a, Cyb5r3, Dcakd, Dhfr, Enpp1, Fasn, Flad1, Folr2, Fpgs,
Gphn, Gsto1, Gsto2, Hlcs, Ldlrap1, Lrp2, Mccc1, Mccc2, Mmaa, Mmab, Mmachc, Mmadhc, Mmut, Mocos, Mocs1, Mocs3, Mthfd1, Mthfd1l, Mthfd2, Mthfd2l, Mthfr, Mthfs, Mtr, Nadk, Nadk2,
Nadsyn1, Nampt, Naprt, Naxd, Naxe, Nfs1, Nmnat1, Nmnat2, Nmnat3, Nmrk1, Nnmt, Nt5e, Nudt12, Pank1, Pank2, Pank3, Pank4, Pc, Pcca, Pccb, Pdxk, Pdzd11, Pnpo, Ppcdc, Ppcs,
Qprt, Rfk-ps3, Rnls, Shmt1, Shmt2, Slc19a1, Slc19a2, Slc19a3, Slc22a13, Slc23a1, Slc23a2, Slc25a16, Slc25a32, Slc25a42, Slc25a51, Slc2a1, Slc2a3, Slc46a1, Slc52a2, Slc52a3, Slc5a6, Slc5a8, Tcn2, Thtpa, Tpk1,
Vnn1
